Factor: BHLHE41 (basic helix-loop-helix family member e41)
Species: Homo sapiens
Database: GTRD 20.06
Method: at least one ChIP-seq meta-cluster of the factor in the promoter, -1000 to +100 bp from the transcription start site

Bound genes (1):
- AMN1 (antagonist of mitotic exit network 1 homolog)
